Organism: Homo sapiens
Source: miEAA, NPInter precursor

microRNAs (1):
hsa-mir-30c-1

microRNA set: ARHGAP44
